GO term: regulation of epithelial cell differentiation
Species: Danio rerio
Database: Gene Ontology annotations
Description: Any process that modulates the frequency, rate or extent of epithelial cell differentiation.
Identifier: GO:0030856
Parent terms: is a regulation of cell differentiation; is a regulation of multicellular organismal development
Regulates: regulates epithelial cell differentiation
Child terms with annotated genes: negative regulation of epithelial cell differentiation (3); positive regulation of epithelial cell differentiation (4); regulation of polarized epithelial cell differentiation (1); regulation of endothelial cell differentiation (6); regulation of epidermal cell differentiation (4); regulation of odontoblast differentiation (1); regulation of lens fiber cell differentiation (2); regulation of pancreatic A cell differentiation (1); regulation of epithelial cell differentiation involved in kidney development (1)
Aspect: biological process
Evidence codes: IBA biological aspect of ancestor

Genes annotated directly (2):
- gata2b (GATA binding protein 2b): involved in, IBA
- gata3 (GATA binding protein 3): involved in, IBA

Further genes annotated to more specific terms (16):
add1, akt3b, axin2, extl3, hhex, hsf4, ins, krit1, lhx1a, mafga, myh11a, npas4l, ovol1a, shoc2, tal1, vps45
